# PKN1 (protein kinase N1)

Organism: Homo sapiens
Source: KEA3, PhosphoNetworks.rawKSI library
Content: substrates found on protein microarrays (PhosphoNetworks)

Substrates (98):
HOXC8 VHL ZDHHC5 CBL PRKAR1A POLD4 GPBP1 UBE2A EIF4H GPBP1L1 PGM1 SF1 FIP1L1 ASAP2 KLF3 MAGEB1 TSC22D4 RBM17 WDR45B ZNF428 PGBD1 BCL3 MRPL18 NFATC4 DNMT3A
POP7 RPA4 MAGEA9 SSX2 EXOSC7 YWHAH CTBP1 PPP2R5D CKM NECAB1 ARIH2 JADE2 FAM110D ASCC1 MLX PHF1 UHMK1 NIPBL TRIM26 SSBP4 HHAT CHGB PITX1 ABI2 HLCS
RABL3 LZTFL1 CSRP1 RBPMS HCLS1 CSRP3 NCBP2 ZCCHC12 TERF2IP NUP107 RXRG EIF4B SNUPN XRCC4 ZBED1 HNRNPK ASAP3 LIG1 KHDRBS2 XPA XRCC1 ZNF765 NUP133 R3HDM2 EIF4ENIF1
EIF4A3 MBNL3 KHDRBS1 UTP18 TEAD3 LAS1L RNF114 TBC1D22A SP100 ZHX1 CTTN TBX20 ENO1 SSX3 DDX4 RUVBL2 IGHM ZMYM5 PAGE4 SPAG7 PPP1R13L ERCC6L BAD
